GO term: alpha-N-acetylglucosaminidase activity
Species: Danio rerio
Database: Gene Ontology annotations
Description: Catalysis of the hydrolysis of terminal non-reducing N-acetyl-D-glucosamine residues in N-acetyl-alpha-D-glucosaminides.
Identifier: GO:0004561
Parent terms: is a hexosaminidase activity
Aspect: molecular function
Evidence codes: IEA electronic annotation

Genes annotated directly (1):
- naglu (N-acetylglucosaminidase, alpha): enables, IEA
